WEE1 (WEE1 G2 checkpoint kinase)
Homo sapiens, KEA3, PhosphoNetworks.rawKSI library

Content: substrates found on protein microarrays (PhosphoNetworks)

Substrates (160):
ZDHHC5, UBB, TBX20, SUPT4H1, PSPC1, EIF4A3, PRDX5, NOC2L, LAS1L, HNRNPK, SSX3, RPA2, EXOSC3, ZC3H7A, XRCC4, SNRNP70, ZAP70, PHB2, NIPBL, R3HDM2, SLC4A1AP, BCOR, CSRP2, FBP1, NCBP2,
PPP1R8, CBL, MBNL3, TRIM26, SMAD4, PITX1, RBM46, XPA, ZHX1, ZNF428, POP7, NFATC4, SRSF1, RNF114, GPBP1L1, NUP107, PPP1R13L, FAM110D, PKM, RABL3, CENPS, CSTF2T, CIAO1, MIS18BP1, BCL3,
TBC1D10B, POU6F1, CRIP2, NRIP2, LIG1, CHGB, SNUPN, SMAD7, CTTN, MLX, ENO1, AFF4, PFKM, ETV4, PSMC3, XRCC1, DDX39A, HSFX1, MDM2, KCNIP1, TAGLN2, BTBD1, UBXN1, EIF4ENIF1, TSC22D4,
CAMKK1, CSDC2, SF3B1, ASAP2, LZTFL1, POLD4, C19orf25, PPIE, RAB18, ZBTB4, RXRG, SSX4, KCNIP2, ABI2, FIP1L1, RUVBL2, LINC00471, PAGE4, SSX2, S100A11, NECAB1, ID4, CC2D1A, KHDRBS2, ASAP3,
CSDE1, IRF3, FAAP24, CAMK1D, EIF4B, IRF5, KHDRBS1, HCLS1, KHDRBS3, ASCC1, OTUD7B, PDCD5, ZSCAN32, HNRNPH3, ZNF280D, ETS1, MRPL10, MCM2, RBM17, NUP133, KHNYN, SF1, DAZAP1, SPAG7, CSRP3,
EVX1, TRIP10, HHAT, CARHSP1, CDK2AP1, SSBP3, TBC1D22A, BRSK2, ERCC6L, VHL, ARAP1, UBE2K, ASPSCR1, SP100, PRKAR1A, DDX4, ZYX, ZMYM3, RBBP5, SOX10, MTA1, LRRFIP1, BFAR, EIF4H, ZIC4,
NACC2, ACAP2, CSRP1, ZNF671, METTL3, MDM4, PDLIM5, ORC4, PQBP1, CSAG2
